decreased outer hair cell stereocilia number
Mus musculus, Mouse Genome Informatics, Mammalian Phenotype annotations of single-gene genotypes

decreased number (or less than the expected 100 or so) of the nonmotile, actin-filled specialized microvilli (stereocilia) normally arrayed on cochlear outer hair cells

Identifier: MP:0004529
Synonyms: reduced outer hair cell stereocilia number
Parent terms: is a decreased cochlear hair cell stereocilia number; is a abnormal outer hair cell stereociliary bundle morphology

Genes whose perturbation gives this phenotype (20):
- Actb (actin, beta): Actb<em1Erv>/Actb<em1Erv> PMID:30012594
- Actg1 (actin, gamma, cytoplasmic 1): Actg1<tm1.1Erv>/Actg1<tm1.1Erv> PMID:19497859
- Adgrv1 (adhesion G protein-coupled receptor V1): Adgrv1<m1>/Adgrv1<m1> PMID:29961073
- Atoh1 (atonal bHLH transcription factor 1): Atoh1<trhl>/Atoh1<trhl> PMID:24265785
- Baiap2l2 (BAI1-associated protein 2-like 2): Baiap2l2<tm1b(EUCOMM)Hmgu>/Baiap2l2<tm1b(EUCOMM)Hmgu> PMID:33151556
- Cdh23 (cadherin related 23 (otocadherin)): Cdh23<v-Alb>/Cdh23<v-Alb> PMID:11138008; Cdh23<v-2J>/Cdh23<v-2J> PMID:11138008; Cdh23<v>/Cdh23<+> PMID:14648237
- Cib2 (calcium and integrin binding family member 2): Cib2<em1Xuzg>/Cib2<em1Xuzg> PMID:29255404
- Cldn9 (claudin 9): Cldn9<nmf329>/Cldn9<nmf329> PMID:19696885
- Espnl (espin-like): Espnl<em1Pgg>/Espnl<em1Pgg> PMID:26926603
- Eya1 (EYA transcriptional coactivator and phosphatase 1): Eya1<bor>/Eya1<bor> PMID:18678597; Eya1<tm1Rilm>/Eya1<+> PMID:18678597
- Fscn2 (fascin actin-bundling protein 2): Fscn2<ahl8>/Fscn2<ahl8> PMID:20660251
- m12Anu: m12Anu/m12Anu PMID:24086324
- Myo6 (myosin VI): Myo6<chl>/Myo6<chl> PMID:23485424
- Myo7a (myosin VIIA): Myo7a<Hdb>/Myo7a<Hdb> PMID:15389316; Myo7a<4626SB>/Myo7a<+> PMID:14648237; Myo7a<ewaso>/Myo7a<ewaso> PMID:23251483
- Pcdh15 (protocadherin 15): Pcdh15<av-6J>/Pcdh15<av-6J> PMID:16887306; Pcdh15<tm2.1Mll>/Pcdh15<tm2.1Mll> PMID:21427143
- Pdzd7 (PDZ domain containing 7): Pdzd7<tm1a(EUCOMM)Wtsi>/Pdzd7<tm1a(EUCOMM)Wtsi> PMID:24334608
- rda: rda/rda PMID:22558334
- Tprn (taperin): Tprn<em1Pghu>/Tprn<em1Pghu> PMID:27693694
- Tshr (thyroid stimulating hormone receptor): Tshr<hyt>/Tshr<hyt> PMID:10575115
- Whrn (whirlin): Whrn<wi>/Whrn<wi> PMID:17326148; Whrn<tm1Tili>/Whrn<tm1Tili> PMID:20502675
